Apoptosis Modulation by HSP70 WP1392
Danio rerio, FishEnrichr library WikiPathways 2018

Set type: genes taking part in a curated pathway

Genes (14):
ripk1l, casp8, casp9, casp7, casp2, casp3a, fadd, casp6a, hsp70.3, aifm1, fas, tnfrsf1a, mapk10, apaf1
